Organism: Homo sapiens
Source: Human Protein Atlas

Genes (571):
- SDC1: (cell type enhanced, 682.2 nCPM)
- CYP1A1: (cell type enhanced, 13.6 nCPM)
- AMBP (alpha-1-microglobulin/bikunin precursor): (cell type enriched, 12897.0 nCPM)
- GCDH: (cell type enhanced, 153.5 nCPM)
- PCK1: (group enriched, 1464.1 nCPM)
- ITIH4: (cell type enhanced, 40.9 nCPM)
- ADH6: (cell type enriched, 436.7 nCPM)
- HSD17B2: (cell type enhanced, 235.1 nCPM)
- C8G: (cell type enriched, 1125.9 nCPM)
- SLC6A12: (cell type enhanced, 38.8 nCPM)
- CYP8B1: (cell type enriched, 1053.6 nCPM)
- AFM: (group enriched, 438.3 nCPM)
- ECHDC2: (cell type enhanced, 1510.2 nCPM)
- ADGRG7 (adhesion G protein-coupled receptor G7): (cell type enhanced, 74.2 nCPM)
- ADRA1B: (cell type enhanced, 60.7 nCPM)
- LEPR: (cell type enhanced, 226.1 nCPM)
- ADRA1A: (cell type enhanced, 603.7 nCPM)
- DNAJC22: (cell type enhanced, 84.4 nCPM)
- ACAA2: (cell type enhanced, 854.3 nCPM)
- KHK: (group enriched, 475.9 nCPM)
- C11orf98: (cell type enhanced, 9.8 nCPM)
- FUOM: (cell type enhanced, 662.8 nCPM)
- CCL16: (cell type enriched, 72.4 nCPM)
- PLCXD2: (cell type enhanced, 160.0 nCPM)
- SELENOP: (group enriched, 3668.6 nCPM)
- CYP4F11: (cell type enhanced, 68.2 nCPM)
- MT1H: (cell type enhanced, 3263.1 nCPM)
- PBLD: (cell type enhanced, 270.8 nCPM)
- FGA: (cell type enriched, 17123.8 nCPM)
- C8B: (cell type enriched, 350.5 nCPM)
- SLC25A20 (solute carrier family 25 member 20): (cell type enhanced, 92.2 nCPM)
- CYP2B6 (cytochrome P450 family 2 subfamily B member 6): (cell type enriched, 1059.9 nCPM)
- ALDH5A1: (cell type enhanced, 116.8 nCPM)
- ADH4: (cell type enriched, 1345.1 nCPM)
- TMEM176B (transmembrane protein 176B): (cell type enhanced, 1286.0 nCPM)
- CYP2C19: (cell type enhanced, 84.9 nCPM)
- DGAT2: (group enriched, 144.6 nCPM)
- ATOH7: (cell type enhanced, 1.6 nCPM)
- PECR: (cell type enhanced, 135.3 nCPM)
- COL18A1: (cell type enhanced, 637.6 nCPM)
- HAO1: (cell type enriched, 439.2 nCPM)
- C3: (cell type enhanced, 4896.9 nCPM)
- MSRB1: (cell type enhanced, 289.9 nCPM)
- RBP4 (retinol binding protein 4): (cell type enriched, 15825.7 nCPM)
- ECHDC3: (cell type enhanced, 173.0 nCPM)
- SCP2: (cell type enhanced, 1656.5 nCPM)
- LIPG: (cell type enhanced, 120.2 nCPM)
- SPP2: (cell type enriched, 358.8 nCPM)
- RXRA: (cell type enhanced, 248.8 nCPM)
- SLC38A4: (cell type enriched, 536.3 nCPM)
- HPR: (cell type enriched, 318.2 nCPM)
- SIGIRR: (cell type enhanced, 450.6 nCPM)
- SLC10A1: (cell type enhanced, 217.0 nCPM)
- ALDH6A1: (cell type enhanced, 630.8 nCPM)
- ABCB4: (cell type enriched, 614.1 nCPM)
- PXMP2: (group enriched, 111.5 nCPM)
- SLC25A18: (group enriched, 123.5 nCPM)
- PSAT1: (cell type enhanced, 201.1 nCPM)
- NPBWR1: (cell type enhanced, 1.2 nCPM)
- MST1: (cell type enriched, 358.7 nCPM)
- C4BPB: (cell type enriched, 685.8 nCPM)
- DNAJC25: (cell type enhanced, 25.9 nCPM)
- FMO3: (cell type enriched, 600.5 nCPM)
- ACOX1: (cell type enhanced, 433.4 nCPM)
- LRRC3C: (cell type enhanced, 1.7 nCPM)
- HGFAC: (group enriched, 91.1 nCPM)
- CPB2: (cell type enriched, 1723.9 nCPM)
- XYLB: (cell type enhanced, 142.2 nCPM)
- MINPP1 (multiple inositol-polyphosphate phosphatase 1): (group enriched, 69.3 nCPM)
- BHMT: (cell type enhanced, 934.5 nCPM)
- GOLT1A: (cell type enhanced, 163.1 nCPM)
- ATP5ME: (cell type enhanced, 3036.6 nCPM)
- PLIN5: (cell type enhanced, 148.8 nCPM)
- SLC43A1: (cell type enhanced, 167.6 nCPM)
- ENSG00000284057: (cell type enhanced, 47.6 nCPM)
- NR1I3: (cell type enriched, 194.8 nCPM)
- ZNF780A: (cell type enhanced, 25.4 nCPM)
- CPS1: (cell type enriched, 2626.5 nCPM)
- KLHDC7A: (cell type enhanced, 8.5 nCPM)
- DCXR: (cell type enhanced, 4221.6 nCPM)
- KLF15: (cell type enhanced, 70.8 nCPM)
- CUX2: (cell type enhanced, 629.0 nCPM)
- TIMM8A: (cell type enhanced, 80.5 nCPM)
- CPN1: (group enriched, 49.4 nCPM)
- HNF1A: (cell type enhanced, 25.8 nCPM)
- SERPINA4: (group enriched, 9.4 nCPM)
- EPHX1 (epoxide hydrolase 1): (cell type enhanced, 1002.0 nCPM)
- CYP4A11 (cytochrome P450 family 4 subfamily A member 11): (cell type enriched, 678.5 nCPM)
- CYP4F3: (group enriched, 696.6 nCPM)
- OAF: (cell type enhanced, 282.0 nCPM)
- SEPHS2: (cell type enhanced, 414.0 nCPM)
- GALK1: (cell type enhanced, 143.6 nCPM)
- ACADS: (cell type enhanced, 241.3 nCPM)
- SLC22A9 (solute carrier family 22 member 9): (cell type enriched, 32.8 nCPM)
- UQCRQ: (cell type enhanced, 5654.0 nCPM)
- PNPLA3 (patatin like domain 3, 1-acylglycerol-3-phosphate O-acyltransferase): (cell type enhanced, 172.4 nCPM)
- C11orf24: (cell type enhanced, 140.7 nCPM)
- GLYAT: (cell type enhanced, 568.8 nCPM)
- GLTPD2: (group enriched, 168.5 nCPM)
- GPD1: (cell type enhanced, 134.1 nCPM)
- HSD17B6: (cell type enriched, 2398.0 nCPM)
- INSIG1 (insulin induced gene 1): (cell type enhanced, 687.0 nCPM)
- ATF5: (cell type enriched, 1266.9 nCPM)
- ERRFI1 (ERBB receptor feedback inhibitor 1): (cell type enhanced, 1316.1 nCPM)
- LIPC (lipase C, hepatic type): (cell type enhanced, 302.8 nCPM)
- CTH: (cell type enhanced, 188.6 nCPM)
- IL1RAP: (cell type enhanced, 512.1 nCPM)
- RGN: (cell type enhanced, 280.0 nCPM)
- SALL1 (spalt like transcription factor 1): (cell type enhanced, 44.7 nCPM)
- UGT2B10: (cell type enriched, 14.2 nCPM)
- ARID3C (AT-rich interaction domain 3C): (cell type enhanced, 4.3 nCPM)
- MMACHC: (cell type enhanced, 28.3 nCPM)
- SLC25A47: (cell type enriched, 350.4 nCPM)
- CLUH: (cell type enhanced, 148.3 nCPM)
- NAT8: (cell type enhanced, 58.7 nCPM)
- AFP: (cell type enriched, 141.2 nCPM)
- NNMT (nicotinamide N-methyltransferase): (cell type enhanced, 4376.1 nCPM)
- ABCG5 (ATP binding cassette subfamily G member 5): (group enriched, 106.6 nCPM)
- SMLR1: (group enriched, 289.1 nCPM)
- SAA4: (cell type enriched, 1879.3 nCPM)
- ACSM2B: (group enriched, 1415.5 nCPM)
- TST: (cell type enhanced, 437.0 nCPM)
- SLC30A10: (cell type enhanced, 237.2 nCPM)
- TM4SF4: (cell type enhanced, 890.0 nCPM)
- FKBP2: (cell type enhanced, 52.7 nCPM)
- AGT: (group enriched, 2176.3 nCPM)
- EHHADH: (cell type enhanced, 401.7 nCPM)
- PCSK9: (cell type enhanced, 21.9 nCPM)
- TSKU: (cell type enriched, 673.8 nCPM)
- SOD1: (cell type enhanced, 3764.4 nCPM)
- ASB13: (cell type enhanced, 101.0 nCPM)
- PC: (cell type enhanced, 250.1 nCPM)
- HIGD1A: (cell type enhanced, 37.3 nCPM)
- ITIH1: (cell type enriched, 1290.5 nCPM)
- FGG: (cell type enriched, 8736.4 nCPM)
- AKR1C8: (group enriched, 54.2 nCPM)
- RTL4: (cell type enhanced, 28.4 nCPM)
- PTGR1: (cell type enhanced, 1262.3 nCPM)
- AMDHD1: (group enriched, 186.3 nCPM)
- SLCO1B3: (cell type enriched, 66.3 nCPM)
- SHMT2: (cell type enhanced, 205.2 nCPM)
- BCHE (butyrylcholinesterase): (cell type enhanced, 566.3 nCPM)
- MRPS24: (cell type enhanced, 19.2 nCPM)
- SHH (sonic hedgehog signaling molecule): (cell type enhanced, 25.0 nCPM)
- AVPR1A: (cell type enhanced, 73.5 nCPM)
- F12: (cell type enhanced, 618.3 nCPM)
- IER3IP1: (cell type enhanced, 37.4 nCPM)
- HGD (homogentisate 1,2-dioxygenase): (cell type enhanced, 734.0 nCPM)
- SUOX: (cell type enhanced, 55.6 nCPM)
- CYP1A2: (cell type enriched, 756.3 nCPM)
- USP39: (cell type enhanced, 652.9 nCPM)
- TF: (group enriched, 8185.4 nCPM)
- MGST1: (cell type enhanced, 5068.2 nCPM)
- GC: (cell type enhanced, 2860.9 nCPM)
- APOE: (cell type enhanced, 9962.2 nCPM)
- CAT: (cell type enhanced, 581.5 nCPM)
- DMRTA1: (cell type enhanced, 36.3 nCPM)
- DHTKD1: (cell type enhanced, 400.6 nCPM)
- OTC: (cell type enhanced, 136.0 nCPM)
- SOWAHB: (cell type enhanced, 23.4 nCPM)
- NECAB2: (cell type enhanced, 22.6 nCPM)
- LCAT: (group enriched, 241.4 nCPM)
- FGF21: (group enriched, 7.7 nCPM)
- MPPED1 (metallophosphoesterase domain containing 1): (group enriched, 16.6 nCPM)
- GUCD1: (cell type enhanced, 196.4 nCPM)
- F11: (group enriched, 133.7 nCPM)
- CISD3: (cell type enhanced, 64.9 nCPM)
- CFHR5: (cell type enriched, 125.4 nCPM)
- OXER1: (cell type enhanced, 10.5 nCPM)
- CYB5A: (cell type enhanced, 3986.6 nCPM)
- NDUFB1 (NADH:ubiquinone oxidoreductase subunit B1): (cell type enhanced, 1858.1 nCPM)
- PLA2G12B: (group enriched, 74.0 nCPM)
- EXOC3L4: (cell type enhanced, 42.1 nCPM)
- ASPDH: (cell type enriched, 175.3 nCPM)
- PON1: (cell type enriched, 582.2 nCPM)
- KDM8: (group enriched, 85.3 nCPM)
- MASP1: (cell type enhanced, 108.9 nCPM)
- SULT2A1: (cell type enriched, 2000.0 nCPM)
- AK4: (cell type enhanced, 275.6 nCPM)
- HAMP: (cell type enriched, 3806.5 nCPM)
- BDH1: (cell type enhanced, 49.5 nCPM)
- PANK1: (cell type enhanced, 251.4 nCPM)
- C1orf53: (cell type enhanced, 72.5 nCPM)
- BAAT: (cell type enriched, 674.5 nCPM)
- CYP27A1: (cell type enhanced, 513.1 nCPM)
- CRYL1: (cell type enhanced, 448.7 nCPM)
- RCL1: (cell type enhanced, 317.7 nCPM)
- HINT2: (cell type enhanced, 24.4 nCPM)
- PFKFB1: (group enriched, 97.2 nCPM)
- PROZ: (cell type enriched, 83.0 nCPM)
- MMUT: (cell type enhanced, 148.1 nCPM)
- GSTA2: (cell type enhanced, 163.7 nCPM)
- CFHR3: (cell type enhanced, 1.1 nCPM)
- RDH16: (cell type enriched, 415.7 nCPM)
- CPT2: (cell type enhanced, 102.4 nCPM)
- MT1A: (group enriched, 311.9 nCPM)
- SLC27A2: (cell type enhanced, 300.1 nCPM)
- CYP2E1: (cell type enriched, 7806.9 nCPM)
- TTC38: (cell type enhanced, 235.1 nCPM)
- CFHR4: (cell type enriched, 62.8 nCPM)
- CYP2C8: (cell type enriched, 2460.9 nCPM)
- KIF22: (cell type enriched, 682.7 nCPM)
- GYS2: (cell type enhanced, 8.8 nCPM)
- NPC1L1: (cell type enhanced, 43.9 nCPM)
- CDO1 (cysteine dioxygenase type 1): (group enriched, 226.3 nCPM)
- APCS: (cell type enriched, 4780.8 nCPM)
- SLC28A1: (group enriched, 149.8 nCPM)
- AADAC: (group enriched, 847.8 nCPM)
- ABCC9: (cell type enhanced, 216.5 nCPM)
- F13B: (cell type enriched, 137.0 nCPM)
- RBP5: (cell type enriched, 216.7 nCPM)
- SELENBP1: (cell type enhanced, 591.4 nCPM)
- ARG1: (group enriched, 1282.8 nCPM)
- AGXT2: (group enriched, 132.9 nCPM)
- MT1HL1: (cell type enhanced, 1.4 nCPM)
- FXN: (cell type enhanced, 10.2 nCPM)
- UNC5CL: (cell type enhanced, 34.7 nCPM)
- ICAM3: (cell type enhanced, 197.7 nCPM)
- GASK1A: (cell type enhanced, 27.7 nCPM)
- MYORG: (cell type enhanced, 59.2 nCPM)
- ITIH2: (cell type enriched, 538.8 nCPM)
- AKR7L: (group enriched, 17.3 nCPM)
- ACSM2A: (group enriched, 831.9 nCPM)
- MFSD2A: (cell type enhanced, 354.4 nCPM)
- UGT2B4: (cell type enriched, 1054.5 nCPM)
- SLC17A2: (cell type enriched, 41.7 nCPM)
- SARDH: (group enriched, 179.5 nCPM)
- UGT2B15: (group enriched, 43.9 nCPM)
- ALDH4A1: (cell type enriched, 448.7 nCPM)
- HABP2: (group enriched, 246.8 nCPM)
- ITIH3 (inter-alpha-trypsin inhibitor heavy chain 3): (cell type enriched, 953.7 nCPM)
- IGSF23: (cell type enhanced, 43.7 nCPM)
- NQO2 (N-ribosyldihydronicotinamide:quinone dehydrogenase 2): (cell type enhanced, 268.0 nCPM)
- CYP2C9: (cell type enriched, 2814.4 nCPM)
- PCK2: (cell type enhanced, 13.5 nCPM)
- TAT: (cell type enriched, 5253.2 nCPM)
- PROS1: (cell type enhanced, 460.3 nCPM)
- APOA1: (group enriched, 33105.7 nCPM)
- NBPF20 (NBPF member 20): (cell type enhanced, 40.0 nCPM)
- CHRNA4: (cell type enhanced, 68.6 nCPM)
- MRPL41: (cell type enhanced, 998.8 nCPM)
- IVD: (cell type enhanced, 170.0 nCPM)
- FTCD: (group enriched, 556.1 nCPM)
- KLB: (cell type enhanced, 54.1 nCPM)
- SDS (serine dehydratase): (group enriched, 480.7 nCPM)
- GRHPR: (cell type enriched, 1048.1 nCPM)
- A2M: (cell type enhanced, 757.8 nCPM)
- HYAL1: (cell type enhanced, 150.8 nCPM)
- CEBPA: (cell type enhanced, 110.7 nCPM)
- CMBL (carboxymethylenebutenolidase homolog): (cell type enhanced, 231.5 nCPM)
- ART4: (cell type enhanced, 86.1 nCPM)
- MT1F: (cell type enhanced, 1277.2 nCPM)
- TIGD2: (cell type enhanced, 23.7 nCPM)
- NTHL1: (cell type enriched, 1087.1 nCPM)
- MAOB: (cell type enhanced, 394.4 nCPM)
- CYP3A5: (cell type enhanced, 1064.0 nCPM)
- F7: (cell type enriched, 176.5 nCPM)
- SLC22A1 (solute carrier family 22 member 1): (cell type enriched, 1217.8 nCPM)
- AGMAT: (cell type enhanced, 106.3 nCPM)
- MTHFD1: (cell type enhanced, 198.5 nCPM)
- ELFN1: (cell type enhanced, 17.0 nCPM)
- INHBE: (cell type enriched, 43.0 nCPM)
- IL27: (group enriched, 24.5 nCPM)
- FN1: (cell type enhanced, 1505.4 nCPM)
- ALDH8A1: (cell type enhanced, 171.6 nCPM)
- APOA5: (cell type enriched, 1587.6 nCPM)
- MT2A: (cell type enhanced, 19708.3 nCPM)
- PLG: (group enriched, 858.6 nCPM)
- SLC22A7: (group enriched, 352.9 nCPM)
- GCKR (glucokinase regulator): (cell type enriched, 166.3 nCPM)
- SLCO1B1: (cell type enriched, 247.1 nCPM)
- RTP3: (cell type enriched, 104.0 nCPM)
- NUGGC: (group enriched, 84.0 nCPM)
- FETUB: (group enriched, 55.6 nCPM)
- AOX1: (group enriched, 1128.3 nCPM)
- BCO2: (cell type enhanced, 185.4 nCPM)
- SGK2: (cell type enhanced, 47.1 nCPM)
- PAH: (cell type enhanced, 1063.0 nCPM)
- HP: (cell type enriched, 65516.9 nCPM)
- ADH1B: (cell type enriched, 5446.8 nCPM)
- DNMT3L: (group enriched, 22.1 nCPM)
- MT-CO2: (cell type enhanced, 57294.1 nCPM)
- CYP2A7: (cell type enriched, 196.3 nCPM)
- TMEM86B (transmembrane protein 86B): (cell type enhanced, 38.9 nCPM)
- F5: (cell type enhanced, 487.0 nCPM)
- ENTPD5 (ectonucleoside triphosphate diphosphohydrolase 5): (cell type enhanced, 163.8 nCPM)
- DMGDH: (cell type enhanced, 251.3 nCPM)
- SKP2: (group enriched, 192.6 nCPM)
- CFHR1: (group enriched, 131.2 nCPM)
- ISOC2 (isochorismatase domain containing 2): (cell type enhanced, 322.3 nCPM)
- ATP5PF: (cell type enhanced, 1869.1 nCPM)
- G6PC1: (group enriched, 466.4 nCPM)
- TKFC: (cell type enhanced, 154.0 nCPM)
- ENSG00000289697: (cell type enhanced, 2.4 nCPM)
- MTHFS: (cell type enhanced, 191.4 nCPM)
- ECHS1 (enoyl-CoA hydratase, short chain 1): (cell type enhanced, 1715.8 nCPM)
- UGT2B7: (cell type enhanced, 732.9 nCPM)
- ASL: (cell type enhanced, 343.9 nCPM)
- SMIM14: (cell type enhanced, 770.9 nCPM)
- QDPR: (cell type enhanced, 438.0 nCPM)
- PDIA4: (cell type enhanced, 653.3 nCPM)
- ALB: (cell type enriched, 81391.2 nCPM)
- MT1M: (cell type enhanced, 1383.2 nCPM)
- ARSL: (cell type enhanced, 108.6 nCPM)
- SDSL: (cell type enhanced, 122.2 nCPM)
- CLDN14: (cell type enhanced, 34.4 nCPM)
- ORM2: (cell type enriched, 12409.0 nCPM)
- CHCHD10: (cell type enhanced, 1706.7 nCPM)
- CYP3A7-CYP3A51P: (group enriched, 18.0 nCPM)
- TTPA: (cell type enhanced, 288.9 nCPM)
- ABCC2: (cell type enriched, 583.5 nCPM)
- DAO: (group enriched, 53.0 nCPM)
- GAMT: (group enriched, 806.0 nCPM)
- MAMDC4: (cell type enhanced, 30.1 nCPM)
- CYP2A6 (cytochrome P450 family 2 subfamily A member 6): (cell type enriched, 322.5 nCPM)
- RIDA: (cell type enriched, 954.0 nCPM)
- PROC: (cell type enriched, 519.6 nCPM)
- ADH1A: (cell type enriched, 243.2 nCPM)
- APOC1 (apolipoprotein C1): (cell type enriched, 34885.9 nCPM)
- GBP7: (cell type enhanced, 11.3 nCPM)
- CREB3L3: (group enriched, 129.5 nCPM)
- GLYATL1: (group enriched, 313.7 nCPM)
- ABCG8 (ATP binding cassette subfamily G member 8): (group enriched, 134.8 nCPM)
- TMEM177: (cell type enhanced, 36.8 nCPM)
- LBP (lipopolysaccharide binding protein): (cell type enriched, 514.3 nCPM)
- FRRS1: (cell type enhanced, 110.0 nCPM)
- CPN2: (cell type enriched, 203.5 nCPM)
- C8A (complement C8 alpha chain): (cell type enriched, 385.0 nCPM)
- POLR2L (RNA polymerase II, I and III subunit L): (cell type enhanced, 1884.3 nCPM)
- MPST: (cell type enhanced, 650.0 nCPM)
- CYP3A43: (cell type enriched, 66.8 nCPM)
- NAT2 (N-acetyltransferase 2): (group enriched, 74.1 nCPM)
- SERPINA6: (cell type enhanced, 47.4 nCPM)
- PLGLB1 (plasminogen like B1): (cell type enhanced, 14.1 nCPM)
- QPRT: (cell type enhanced, 368.0 nCPM)
- CD302: (cell type enhanced, 242.7 nCPM)
- ANG: (cell type enriched, 28.6 nCPM)
- PEBP1: (cell type enhanced, 2597.5 nCPM)
- GOT2: (cell type enhanced, 210.6 nCPM)
- ABLIM3: (cell type enhanced, 339.9 nCPM)
- HPX: (cell type enriched, 6458.7 nCPM)
- SLC27A5: (group enriched, 554.8 nCPM)
- GNMT: (cell type enriched, 1065.6 nCPM)
- SAA1: (cell type enriched, 25740.4 nCPM)
- TMEM82: (group enriched, 61.8 nCPM)
- C9: (cell type enriched, 2516.7 nCPM)
- CRP: (cell type enriched, 2370.8 nCPM)
- SRD5A1 (steroid 5 alpha-reductase 1): (cell type enhanced, 169.5 nCPM)
- CIAO2A: (cell type enhanced, 268.9 nCPM)
- SERPINA11: (cell type enriched, 272.2 nCPM)
- DDT: (cell type enhanced, 3219.6 nCPM)
- GSTZ1: (group enriched, 482.7 nCPM)
- AZGP1: (cell type enhanced, 5184.7 nCPM)
- GLS2: (group enriched, 2.0 nCPM)
- AKR1C2: (cell type enhanced, 561.7 nCPM)
- CYP2D6: (group enriched, 109.4 nCPM)
- HAO2 (hydroxyacid oxidase 2): (group enriched, 397.1 nCPM)
- GCHFR (GTP cyclohydrolase I feedback regulator): (cell type enhanced, 918.7 nCPM)
- MT1G (metallothionein 1G): (cell type enhanced, 16899.1 nCPM)
- PON3: (cell type enriched, 660.4 nCPM)
- AKR1D1: (group enriched, 306.0 nCPM)
- TRPM8: (group enriched, 64.2 nCPM)
- SRD5A2: (cell type enhanced, 43.2 nCPM)
- NUDC: (cell type enhanced, 735.4 nCPM)
- NNT: (cell type enhanced, 425.4 nCPM)
- ACOX2: (cell type enhanced, 122.9 nCPM)
- CES1 (carboxylesterase 1): (cell type enhanced, 26.9 nCPM)
- MT-ND5: (cell type enhanced, 6724.7 nCPM)
- ANGPTL8 (angiopoietin like 8): (cell type enriched, 109.0 nCPM)
- APOC3: (cell type enriched, 97065.8 nCPM)
- HMGCL: (cell type enhanced, 194.1 nCPM)
- HJV: (cell type enriched, 192.1 nCPM)
- ABCB11: (group enriched, 309.0 nCPM)
- SAA2-SAA4: (cell type enhanced, 230.7 nCPM)
- MT-ND4L: (cell type enhanced, 3652.1 nCPM)
- H6PD: (cell type enhanced, 194.5 nCPM)
- ACOT12: (cell type enhanced, 80.1 nCPM)
- LRRC3: (cell type enhanced, 34.9 nCPM)
- AASS: (cell type enhanced, 392.2 nCPM)
- SAA2: (cell type enriched, 15523.7 nCPM)
- ACP2: (cell type enhanced, 100.9 nCPM)
- LDHD: (cell type enhanced, 94.7 nCPM)
- CA5A: (group enriched, 90.5 nCPM)
- APOC4-APOC2: (cell type enriched, 168.0 nCPM)
- NUDT8: (cell type enhanced, 191.8 nCPM)
- APOH: (cell type enriched, 9195.7 nCPM)
- GPLD1 (glycosylphosphatidylinositol specific phospholipase D1): (cell type enhanced, 213.5 nCPM)
- ABAT (4-aminobutyrate aminotransferase): (cell type enhanced, 350.3 nCPM)
- MOCOS: (cell type enhanced, 94.0 nCPM)
- CYP39A1: (cell type enhanced, 145.0 nCPM)
- ACAA1: (cell type enhanced, 841.2 nCPM)
- HSD3B7: (cell type enhanced, 70.7 nCPM)
- C5: (cell type enriched, 861.1 nCPM)
- EBNA1BP2: (cell type enhanced, 396.9 nCPM)
- APOF (apolipoprotein F): (cell type enriched, 346.5 nCPM)
- RHOB: (cell type enhanced, 1696.8 nCPM)
- TMEM176A (transmembrane protein 176A): (cell type enhanced, 1030.2 nCPM)
- STEAP3: (cell type enhanced, 100.5 nCPM)
- C1S: (cell type enhanced, 3326.7 nCPM)
- MBL2: (cell type enriched, 297.6 nCPM)
- SLC13A5: (cell type enhanced, 440.0 nCPM)
- SERPINC1: (cell type enriched, 3199.3 nCPM)
- CRYZ: (cell type enhanced, 261.1 nCPM)
- ZC3H13: (cell type enhanced, 493.6 nCPM)
- CYP4F2 (cytochrome P450 family 4 subfamily F member 2): (group enriched, 153.9 nCPM)
- SLC39A14: (cell type enhanced, 677.6 nCPM)
- ORM1: (cell type enriched, 63160.9 nCPM)
- SPRYD4 (SPRY domain containing 4): (cell type enhanced, 149.5 nCPM)
- MAT1A: (cell type enriched, 6544.3 nCPM)
- NHERF2 (NHERF family PDZ scaffold protein 2): (cell type enhanced, 250.6 nCPM)
- NAGS (N-acetylglutamate synthase): (cell type enhanced, 23.8 nCPM)
- SLC2A2 (solute carrier family 2 member 2): (cell type enhanced, 749.7 nCPM)
- MLXIPL (MLX interacting protein like): (cell type enhanced, 405.4 nCPM)
- GAS2: (cell type enhanced, 291.4 nCPM)
- ALAS1: (cell type enhanced, 282.3 nCPM)
- AGMO: (cell type enhanced, 345.4 nCPM)
- F9 (coagulation factor IX): (cell type enriched, 677.2 nCPM)
- SORD: (cell type enhanced, 434.7 nCPM)
- PCSK6: (cell type enhanced, 630.7 nCPM)
- VTN (vitronectin): (group enriched, 2941.5 nCPM)
- LEAP2: (cell type enriched, 1981.7 nCPM)
- UGT3A1: (cell type enhanced, 86.6 nCPM)
- ASGR2: (cell type enriched, 951.2 nCPM)
- HPD: (cell type enriched, 1643.3 nCPM)
- CYP7A1: (cell type enriched, 10.3 nCPM)
- THPO: (cell type enhanced, 15.1 nCPM)
- SERPING1: (cell type enhanced, 2775.5 nCPM)
- CP: (cell type enhanced, 1510.9 nCPM)
- HRG: (cell type enriched, 513.4 nCPM)
- MT-ND6: (cell type enhanced, 559.9 nCPM)
- MT1X: (cell type enhanced, 5210.4 nCPM)
- A1CF: (cell type enhanced, 814.9 nCPM)
- APOC4 (apolipoprotein C4): (cell type enriched, 22.4 nCPM)
- TTC36: (group enriched, 586.8 nCPM)
- NR1I2: (cell type enhanced, 39.7 nCPM)
- PAQR9: (cell type enhanced, 27.8 nCPM)
- TFR2: (cell type enhanced, 531.0 nCPM)
- SLC22A10: (group enriched, 35.3 nCPM)
- C1orf115: (cell type enhanced, 136.4 nCPM)
- TDO2: (cell type enriched, 166.6 nCPM)
- F10: (cell type enhanced, 234.7 nCPM)
- SEMA4G: (cell type enhanced, 72.4 nCPM)
- RARRES2: (cell type enhanced, 2988.4 nCPM)
- THRSP: (group enriched, 87.8 nCPM)
- SEC14L4: (cell type enhanced, 39.0 nCPM)
- FGB: (cell type enriched, 17547.8 nCPM)
- PPP1R1A: (group enriched, 258.6 nCPM)
- DIO1: (group enriched, 78.1 nCPM)
- GLYCTK: (group enriched, 240.3 nCPM)
- GLDC: (cell type enhanced, 166.4 nCPM)
- FAH: (cell type enhanced, 339.2 nCPM)
- ALDH1B1: (cell type enhanced, 156.0 nCPM)
- CFHR2: (cell type enriched, 1476.1 nCPM)
- GPT: (cell type enhanced, 250.6 nCPM)
- ADGRG6 (adhesion G protein-coupled receptor G6): (cell type enhanced, 292.0 nCPM)
- AGXT: (cell type enriched, 2420.9 nCPM)
- BHMT2: (cell type enhanced, 569.6 nCPM)
- ATOX1: (cell type enhanced, 1056.5 nCPM)
- PGLYRP2: (cell type enriched, 199.1 nCPM)
- ACAT1: (cell type enhanced, 804.5 nCPM)
- EI24: (cell type enhanced, 700.0 nCPM)
- ADI1: (cell type enriched, 308.8 nCPM)
- ENPP1: (cell type enhanced, 216.8 nCPM)
- CYP4A22: (cell type enriched, 149.6 nCPM)
- HSD17B10: (cell type enhanced, 513.5 nCPM)
- SERPINA7 (serpin family A member 7): (cell type enriched, 169.4 nCPM)
- SLC22A25: (cell type enriched, 120.4 nCPM)
- MASP2: (cell type enhanced, 758.6 nCPM)
- INHBC: (cell type enriched, 44.9 nCPM)
- HNF4A: (cell type enhanced, 281.9 nCPM)
- AKR1C4: (cell type enriched, 807.8 nCPM)
- TTR: (group enriched, 31024.8 nCPM)
- FST: (cell type enhanced, 86.1 nCPM)
- MOGAT2: (cell type enhanced, 100.4 nCPM)
- HSD17B13: (cell type enhanced, 177.2 nCPM)
- SLC17A9: (cell type enhanced, 61.7 nCPM)
- APOB: (group enriched, 3326.2 nCPM)
- IGFLR1: (cell type enhanced, 22.1 nCPM)
- LECT2: (group enriched, 107.3 nCPM)
- SERPIND1: (cell type enriched, 326.3 nCPM)
- ZNHIT1: (cell type enhanced, 988.2 nCPM)
- ASGR1: (cell type enriched, 1286.5 nCPM)
- IYD: (cell type enhanced, 35.7 nCPM)
- EPO: (group enriched, 6.8 nCPM)
- ALDH2: (cell type enhanced, 984.1 nCPM)
- PIPOX (pipecolic acid and sarcosine oxidase): (group enriched, 270.6 nCPM)
- SLC38A3: (cell type enhanced, 134.6 nCPM)
- UROC1: (group enriched, 62.1 nCPM)
- GATM: (group enriched, 1859.5 nCPM)
- RGPD3: (cell type enhanced, 15.9 nCPM)
- HSD11B1: (group enriched, 893.2 nCPM)
- KNG1: (group enriched, 2200.9 nCPM)
- NR0B2: (cell type enhanced, 164.4 nCPM)
- UPB1: (cell type enhanced, 386.8 nCPM)
- AKR1C3: (cell type enhanced, 414.0 nCPM)
- CFH: (cell type enhanced, 124.0 nCPM)
- CHRD: (cell type enhanced, 43.4 nCPM)
- ASS1: (cell type enhanced, 1156.7 nCPM)
- TMPRSS6: (group enriched, 116.4 nCPM)
- BOK (BCL2 family apoptosis regulator BOK): (cell type enhanced, 122.1 nCPM)
- AHSG: (cell type enriched, 1253.2 nCPM)
- C6: (cell type enhanced, 581.8 nCPM)
- SLC17A4: (cell type enhanced, 73.2 nCPM)
- CFI: (cell type enhanced, 50.1 nCPM)
- LPA (lipoprotein(a)): (cell type enhanced, 82.0 nCPM)
- ACADSB: (cell type enriched, 655.8 nCPM)
- RTN4RL2: (cell type enhanced, 19.3 nCPM)
- CES3: (cell type enhanced, 63.7 nCPM)
- NR1H4: (cell type enhanced, 255.6 nCPM)
- PROX1 (prospero homeobox 1): (cell type enhanced, 424.3 nCPM)
- TMT1B: (cell type enhanced, 93.1 nCPM)
- SLC26A1: (cell type enhanced, 13.3 nCPM)
- NIT2: (cell type enhanced, 220.2 nCPM)
- F2: (cell type enriched, 1119.0 nCPM)
- PCBD1: (cell type enhanced, 604.9 nCPM)
- FMO5: (cell type enhanced, 434.2 nCPM)
- HPN: (cell type enhanced, 715.3 nCPM)
- SLCO2B1: (group enriched, 263.8 nCPM)
- ALDH1L1: (cell type enhanced, 1030.6 nCPM)
- BKGD: (cell type enhanced, 108.6 nCPM)
- DHODH: (cell type enhanced, 147.7 nCPM)
- SLCO1B3-SLCO1B7: (cell type enriched, 170.9 nCPM)
- POR: (cell type enhanced, 709.7 nCPM)
- ENPP7: (group enriched, 14.3 nCPM)
- APOA2: (cell type enriched, 52172.4 nCPM)
- LRG1: (cell type enhanced, 3.8 nCPM)
- ADH1C: (cell type enhanced, 196.9 nCPM)
- MT1E: (cell type enhanced, 3961.7 nCPM)
- ACMSD: (group enriched, 315.2 nCPM)
- PET100: (cell type enhanced, 484.9 nCPM)
- ENSG00000273171: (cell type enriched, 29.8 nCPM)
- C2orf72: (cell type enhanced, 171.3 nCPM)
- TMEM37 (transmembrane protein 37): (cell type enhanced, 218.8 nCPM)
- AR: (cell type enhanced, 420.6 nCPM)
- CYP3A4 (cytochrome P450 family 3 subfamily A member 4): (group enriched, 3988.6 nCPM)
- NADK2: (cell type enhanced, 293.9 nCPM)
- HAAO: (group enriched, 295.5 nCPM)
- UQCR11 (ubiquinol-cytochrome c reductase, complex III subunit XI): (cell type enhanced, 1831.2 nCPM)
- DPYS: (group enriched, 686.5 nCPM)
- MGMT: (cell type enhanced, 649.2 nCPM)
- FGL1: (cell type enriched, 7991.4 nCPM)
- ARSD: (cell type enhanced, 149.4 nCPM)
- ANO1: (cell type enhanced, 411.8 nCPM)
- C4BPA: (group enriched, 1056.8 nCPM)
- SERPINA1: (cell type enhanced, 9263.3 nCPM)
- ANGPTL3: (cell type enriched, 655.2 nCPM)
- APOM (apolipoprotein M): (cell type enriched, 693.8 nCPM)
- MYO1B: (cell type enhanced, 807.1 nCPM)
- RAB17: (cell type enhanced, 167.1 nCPM)
- HAL: (group enriched, 174.6 nCPM)
- HMGCS2: (cell type enhanced, 1287.8 nCPM)
- EVA1A: (cell type enhanced, 99.1 nCPM)
- FBP1: (cell type enhanced, 665.7 nCPM)
- TMBIM6 (transmembrane BAX inhibitor motif containing 6): (cell type enhanced, 2811.4 nCPM)
- DHCR24: (cell type enhanced, 1036.7 nCPM)
- SLC25A15: (cell type enhanced, 206.9 nCPM)
- AMACR: (cell type enhanced, 24.7 nCPM)
- MT1B: (cell type enhanced, 15.3 nCPM)
- FOXA2: (cell type enhanced, 76.7 nCPM)
- GSTA1: (cell type enhanced, 1378.2 nCPM)
- TM4SF5: (cell type enhanced, 177.7 nCPM)
- ETFB: (cell type enhanced, 1286.2 nCPM)
- C1orf226 (chromosome 1 open reading frame 226): (cell type enhanced, 32.1 nCPM)
- AKR1C1: (cell type enhanced, 794.7 nCPM)
- MTTP: (group enriched, 326.7 nCPM)
- GJB1: (cell type enhanced, 335.9 nCPM)
- SIGMAR1: (cell type enhanced, 108.2 nCPM)
- IGFBP1: (group enriched, 1209.6 nCPM)
- PRODH2: (group enriched, 191.4 nCPM)
- HLF: (cell type enhanced, 263.7 nCPM)
- ACSM5 (acyl-CoA synthetase medium chain family member 5): (cell type enriched, 307.9 nCPM)

Gene class: Elevated expression in Hepatocytes (cell type group)
